Set: UACC-812
Species: Homo sapiens
Database: Harmonizome dataset Klijn et al., Nat. Biotechnol., 2015 Cell Line Gene Expression Profiles
Description: disease: ductal carcinoma (Cell Line Ontology, CLO_0009467)
Set type: cell line
Association: gene-cell line associations by differential expression of gene across cell lines
Measurement: gene expression by RNA-seq

High expression (1512):
CDADC1, SRCIN1, PCAT6, RARA, FBXL3, CLN5, RAPGEFL1, TRPV1, PDRG1, EIF2D, LCMT1, SLC25A18, GJD3, MOCS3, RPL23A, DLEU1, FRA10AC1, SPRYD7, PDZK1, MRPL9, RSPH1, NDRG3, ERMARD, BCAS4, UCHL3,
SNX27, LYRM9, SLC50A1, KLHDC9, GNPTG, COMMD6, NSRP1, SLC66A3, DPM1, GTF2IRD1P1, GET1, PIGP, ZNF350, KLHL12, CRABP2, DYNLRB1, WWC3, NENF, CYB5D2, AAR2, TTC39A, OAZ3, ATP5PF, EMC6, FANK1,
MANBAL, ERAL1, TLCD1, SMARCE1, RIBC1, HSD17B1, SPAG5-AS1, MSL1, SYCP2, DHRS7B, WIPF2, SUSD2, LOC100507577, CFAP206, FBXO15, RPL23, PPP1R3D, SDF2, SAXO2, FAM217B, NUFIP2, DPM3, MCCC2, ZBTB41, ZNF552,
TMA7, SLC41A1, BBIP1, SYT12, UROS, SMIM22, TMEM87B, MAP1LC3A, MSTO1, DHRS13, PEX11B, LIAT1, KIF16B, GNRHR2, HSBP1L1, PIGU, CFAP298, RAP2C, SEC22B, HECTD2, KRTCAP2, EFNA4, MAGI3, H2BC5, GALNT6,
RUSC1, SSR2, IFT43, TGFB3, MCM3AP-AS1, CISD3, TP53INP2, CASC3, SNORA21, FBXL20, GSDMA, PCGF2, LOC100131347, LOC100507291, DHRS12, PSMB3, PMVK, AP4B1, LOC100505620, CETN2, MAPKAPK2, CMC2, FAM222B, ZNF32, EBPL,
COX6C, MAGED2, ANKRD34A, TP53I13, ABAT, SUOX, TMBIM4, ABHD15, LAMTOR2, NPRL2, COX16, DSN1, KCTD6, MTRES1, SMIM11, DNAAF8, PEX7, GDPD3, MED24, TINCR, IFT27, UBE2T, RABIF, PHF12, PARD6B,
TSTD1, IQANK1, TDRKH, SBDS, VPS45, RPN2, TMEM80, UNC119, PIBF1, TMEM150C, LCA5L, NDUFB4, LOC283038, MIR4680, SYNJ2BP-COX16, PIP4K2B, AP4B1-AS1, ACOX2, TMED3, MTX1, GRINA, AGAP11, TMEM218, PIGH, LMBRD1,
BOLA1, CDC6, MUC1, PET100, ETNK2, PRELID3B, LRRC37BP1, SPA17, FLJ37035, TMEM254, WAC-AS1, MRPS21, PSMD3, CWC25, PYROXD2, SERHL2, ZNF217, GTF2H5, PDHB, MOCS2, SNRPE, ERBB2, ATP5MC1, CYRIB, YIPF1,
TMEM11, HDAC11, SYAP1, SNORD4B, ENSA, TRIM13, NAXE, SCAMP1, SLC39A11, PREP, DAP3, MARCHF5, CISH, NEK8, ADIRF, SOD1, NBPF14, PCMT1, RNF13, LINC01176, CMYA5, TCEAL4, NT5C2, ADIRF-AS1, HIPK1,
WBP1, ZNF652, SLMO2-ATP5E, ZNF485, RDH12, CHMP2A, ATP5F1E, DBNDD1, KDM5B, CALCOCO2, SUPT6H, FAM149B1, RIDA, EMP2, VPS37C, NME3, RBBP5, VDAC1, BLOC1S3, CAPN11, CREB3L4, SHISA5, ZNF888, ORMDL3, IFT20,
ZNF816, AGGF1, MSRB2, RPL19, SKIC8, CAP2, GSS, ZNF404, FBXO6, HOMEZ, TLE6, SDSL, SNX14, TMEM63B, CAMK2B, SLC35A1, LRRC46, SCAMP3, TMEM86A, BLTP2, TMEM135, METRN, S100A16, ATP7B, MIR4728,
STARD10, ALG13, CCDC125, NUCB2, EPS8L1, SNED1, INPP5J, ATP6AP2, TLCD2, MSTO2P, ERGIC1, GRB7, ALDH3B2, PAIP2, TMEM79, PYGO2, CRAT, TRAPPC4, ADCY5, MIEN1, S100A11, CYB561D2, SULT2B1, ISCA2, GPD1L,
RNF181, PPCS, PPM1J, ARHGAP44, ATP6V1B1, FUNDC1, HPX, TMEM81, KCNK6, PPP1R15B, CTSD, TMEM248, TP53RK, FRS2, CD46, GSDMB, LDAF1, CYB5R1, TMEM115, GLRX2, MZT1, SSR4, ABCA12, SLC4A8, NAT1,
TMEM50B, NANOS1, LRRC73, AMZ2, PRSS8, SNORD42A, FLAD1, PSENEN, LINC01431, GLB1, FLOT2, LAGE3, TIMM17B, RCAN1, GNAS, KCTD21, PDCD4, ABHD11, HID1, GTF2E1, ABCC11, ODAD3, PYM1, RALGAPB, GIT1,
FAM114A2, VCF2, LOC148709, FXYD3, XBP1, TSACC, CHCHD1, MAPK9, PCP2, DNAJC28, DCLRE1B, TMEM183A, PMF1, TTC8, ATP5PD, ZNF251, PEX11A, A4GALT, PTGR2, DIS3, HAX1, ZNF615, LY6E, TAOK1, MMRN2,
STARD3, ADNP, LOC642852, CFAP36, VSIG10L, MRPL58, ACER3, RIT1, RUSC1-AS1, OBI1, DNALI1, LOC100505666, C1orf56, GOLM1, ANO10, GATA3, PLXDC1, SF3B4, ZNF517, FAM174B, GNMT, PGAP3, MDM4, LINC01588, PIAS3,
MYO18A, PUDP, NUDT12, UQCR10, MCM3AP, PRRT3, MARVELD3, TCTA, PLEKHA6, CYFIP1, ELAC2, ANXA9, MORN2, COPS9, S100A14, ARL1, TMEM229B, ESPN, RND1, DALRD3, TCAP, GGCT, GFUS, THRA, IFITM10,
FP6628, MPHOSPH6, ZMYND10, GRHL3, GOLPH3L, ABCC5, ZNF2, TRIQK, RBM8A, PYCARD, DCPH1, PIK3C2B, ATP6V1C2, TMEM187, ARRDC4, TRAPPC6A, CDH26, NSMCE1, PRKAG1, NDUFA1, ZNF587B, BCDIN3D, PBLD, NUP107, TESMIN,
NPIPA5, RAB3D, SNAPIN, RAB25, NDUFB10, IGFBP2, DNAJC3, C16orf46, PDE4DIP, KBTBD4, WDR5B, CRYZL1, CPSF4L, ATP6AP1, CCDC43, VPS72, GOSR1, NR1D1, ADAM32, HOMER2, GABPB2, PARD6G-AS1, LZTFL1, MED1, PPP4C,
CMTM8, ENTREP3, CCDC30, POLR2G, PLGRKT, NELFCD, ELL3, DYNLT1, CFAP43, IDH3A, COQ5, LOC100506730, NDUFA2, SNAP29, TCTN1, TUBB1, SNHG11, ZNF329, ATMIN, SMUG1, ADHFE1, CFAP53, UBE2Q1, RBM4B, LOC100130027,
CAB39L, EIF1AX, MKKS, PIERCE1, PDHX, SMIM19, HEATR4, ATP5MK, NDFIP1, YY1AP1, LOC100507316, ZNF610, TCTN3, GLUD1, LINC01530, FLYWCH2, EVA1B, KCTD3, SYNE4, GCSH, CCT3, PISD, PHB1, HSBP1, DNAI4,
C18orf32, STX6, ELOVL5, ARPC3, NHERF1, JTB, TTC12, C7orf25, DNAJC27-AS1, ZNF75D, TBK1, MRPL43, FBXO16, INAFM1, LOC100289098, SOX13, SNX2, SELENOH, PFDN6, BCLAF3, SAYSD1, SENP8, RAB22A, SKP1, UBE2L3,
THEM4, LINC00174, TGIF2-RAB5IF, HCG25, GLTP, MIR4700, ARFIP2, PPDPF, CTNS, SRP54, TAF12, IRX5, VIPR1, YBEY, CUTA, ANKRD42, CTSZ, NUBP2, DLGAP4, RBAKDN, ADIPOR1, TFAP2C, GEMIN8, LOC493754, ANAPC16,
SFXN3, DDAH2, PLIN5, HSD17B4, HMGN1, FBXO4, TRAPPC2, SPCS1, KIFBP, NFYB, SIAH1, SLC33A1, CCDC7, B3GAT2, KCTD12, NDUFV3, SRPK3, EMC3, APH1A, TM7SF2, TRPT1, SELENOM, TSC22D3, TRIM3, FAM110A,
PPP1R7, RAB2A, LUC7L, GREB1, KNDC1, CRNDE, MRPL18, S100A13, COQ6, CATSPERE, MT-TE, PSMA3-AS1, RAE1, CNFN, KTN1, TSPYL1, CLVS1, TMEM42, ZNF239, ENPP1, ZC3H14, YEATS4, NUDT16L1, COA5, HEMK2,
DYNLL1, SPG21, RABGEF1, SNRNP25, ZCRB1, DYRK3, RAB24, SELENOK, TSPAN13, PYCARD-AS1, DAD1, ZNF853, CAPS, CYB5A, SERF2, RRP7BP, TM9SF1, CASTOR1, CBR3-AS1, TMEM258, NTAN1, CTSF, SUZ12P1, TMEM179B, IGIP,
ASH1L, TPBG, COX7A2, ZNF565, FKBP5, RAB11A, CATSPERG, MALAT1, LRTOMT, GUSB, ZFYVE19, DPCD, TAF9B, GABARAP, LONP2, SCUBE3, ASTN2, PRRC1, RAB29, PPIP5K1, ACAD10, YPEL3, PRR15L, CLN3, INO80B-WBP1,
MGST3, TCEAL3, BCKDK, GGPS1, DPM2, SERHL, ARSD, EIF4EBP3, C2orf92, PDZD7, RGL2, REPS2, MTERF4, TRMT1L, ZC3H11A, HYKK, ST6GALNAC2, NPEPL1, NEDD8, NAB2, TRPS1, PEX11G, AK8, SH3BGR, DNAJC3-DT,
TARS2, ATP5PO, GPR160, RAB5IF, PRUNE1, RHCE, ZNF687, SNRNP35, STS, RBBP8, SAP30L, ALG8, EOLA1-DT, ODR4, PPP2R5A, ZNF101, LOC100287808, VAMP8, UBE2Z, TRAPPC5, UBL5, NCBP2, NBDY, SIX1, SLC25A1,
ZBED5-AS1, DNAJA4, CDK12, ZNF175, VAPA, MRPL24, RABGGTA, SRGAP2, RPL15, TRIM17, PDCL3P4, MIR1282, RGS11, CSRNP2, SDF2L1, IFT122, KLHL22, TOB1, ULBP1, ZNF396, NIT2, OTUB1, MACO1, CFAP184, LIN37,
RAB41, CA12, ZNF444, FAM8A1, KIN, CYB5R2, NECTIN4, IMMP1L, ZNF155, PADI2, LMF1, C2orf76, PIN4, CLK2, PSMD10, TXNL1, KTN1-AS1, FAM228B, SELENOW, PHF11, GUSBP15, RWDD2A, ZNF213, MARK4, PDCD6IP,
ERG28, MIR3198-2, SHQ1, SFT2D1, RPL23P8, GPX4, TSEN15, SNX3, SERINC4, ZFAND3, ZNF613, FDPS, EMC2, CD160, LYPD3, NDUFAF6, SMG7, TM9SF3, RNASEH2B, ALDOC, ACOT8, TPD52L1, VPS28, ZNF875, PAK4,
RANBP9, TMEM134, CWC15, ZNF138, SLC7A8, SPTLC2, STX16, BHLHE40, MMEL1, UCHL5, NECTIN2, GLT8D1, DDR1, GAN, KIAA0319L, ZNF16, ETFBKMT, HNRNPU, AMZ1, MPC1, BBS1, LYRM1, TCFL5, FAM204A, COX6B1,
C1orf21, SLC29A3, TMEM150A, SAP18, TCEA3, COG7, LMCD1, PMF1-BGLAP, MED6, NEURL1, PDZD11, PGAP2, SNF8, MIR4761, SPAG4, DEXI, GID8, LRRC27, DND1, CCT8, LGALS8, IFT70A, MORN4, RAB26, SLC22A5,
MIR4709, BBOF1, NATD1, MTG2, SMARCD2, ZNF92, TPD52, TIMM23, ORAI3, COMMD10, VEGFB, BCDIN3D-AS1, GOLGA7, ACTR10, RPRD1B, YPEL5, TMEM256, TXNDC17, SLC1A5, PEBP1, LTC4S, MAP6D1, ARTN, CDK18, RBIS,
TMEM205, PHYH, EXD2, RAC1, ITM2B, APOO, OLFM2, ADAM15, MEA1, DESI2, ISG20L2, PHGDH, EIF2AK1, UQCRQ, TMED2, TMED10, CDNF, MED11, HNRNPC, NEDD8-MDP1, PSME1, DTWD2, FGD5, MIMS2, CELSR1,
SP110, CCDC120, AHCY, LOC100506679, LINC02878, LTAP1, SPATA7, RAB36, DNAAF5, SLC49A3, CHTOP, DSTYK, LSM3, CLU, PATZ1, LOC644794, MIF4GD, BSCL2, PNRC1, RNASET2, NEK11, TXNL4A, RBM4, LOC100293704, PIGX,
TTI1, MED4, MPIG6B, DNAAF19, KHDC4, LARGE1, ACSS2, SNORD42B, IER3IP1, C2CD2L, URAHP, SLC35D4, NAAA, MANF, PSMD4, VMA12, ATP5F1C, OSBPL2, LRP11, OMA1, PRDX4, GBA1, MED19, OAT, CCDC191,
MRFAP1, MTFR1, EARS2, TTLL1, N4BP3, THSD4, GABARAPL2, HEBP2, ZNF76, ASS1, PDCL3, RAB9A, FKBP2, C8orf76, EFNA1, SESN1, BORA, BMERB1, ZMAT5, AP1M2, SNRPB2, COG1, HAGH, GYG1, EAPP,
SLC35E3, UPK2, COX20, CFAP68, TMEM14B, PBX1, PPT1, IP6K2, SIAE, MAPK3, FCMR, TMEM68, TRAPPC9, YAE1, C15orf40, CDKL3, LMOD1, SPATC1L, TMC6, SERTAD3, ARF4, VMO1, RIOK2, ZC2HC1A, RTN2,
EPN3, GATD3, SUCLG2, SERF2-C15ORF63, HCFC1R1, PTPMT1, TPSG1, DYNLT2B, ACADSB, YIPF3, ATP6AP1L, PIP5KL1, TOR2A, TRAF4, SEPTIN8, PGCKA1, SLC16A6, CGREF1, EEF1A1, BRWD1, MIR611, AIG1, TRMT112, REEP6, MIR1307,
ZBTB9, GBA1LP, NPDC1, RNF115, WRNIP1, DYNC2LI1, MLF1, VPS26B, FABP3, MIR555, COX8A, MREG, PPCDC, FDXACB1, NEU1, KIF3A, PTPN1, RBPMS, ELAPOR1, SEC63, LRRC23, HSD17B10, WDR26, EPB41L5, IFNAR1,
ZNF83, ORMDL2, POLI, SLC46A1, SEMA3F, CD81, POP4, COX14, ZDHHC6, TRIM62, SATL1, ATOX1, HNRNPF, MORN3, PP2D1, DOP1B, ZCCHC2, DHX32, RHBDL3, BCAP31, ATP5MJ, BNIP3, SYTL2, DAPK2, FAM220A,
EIF4E3, DRC8, ITPKC, MXRA8, PLA2G12A, RYBP, TMEM14A, LINC01278, KCNE2, CSTF1, PRICKLE4, MRPL39, UBE2V2, HFE, TIMM10, ELOC, MAPK15, CPNE3, PRXL2A, CFAP44, AKIRIN2, AMIGO3, JAGN1, CDC73, ADCY6,
ATP5F1EP2, DSTN, STC2, CTPS2, WWOX, PBXIP1, METTL23, NSMCE2, PAGR1, MRPS23, SAR1B, SERPINE3, BAIAP3, VCF1, CNOT11, RNF5, INE2, ATP5MC2, MARCHF2, SARAF, TBCA, CCT2, DCST1, SSH3, PPP1R10,
GLUL, ABHD1, TOM1L1, ST13, NSDHL, HYLS1, INTS3, C11orf65, MIR3682, FZD4, MT-TK, ARFGEF3, ZNF432, YBX2, PKLR, CFAP45, GRID2IP, CCT6B, FHIT, WNT4, PRR5-ARHGAP8, SPAG5, DNASE1L1, TEX264, RMND5B,
MYL12B, ECI2, YTHDF2, ALKBH1, PDIA3, RFX5, DAG1, PROM2, IDS, KCTD13, RIPOR3, TMEM254-AS1, RAB1B, CPE, TMEM260, SPR, REEP5, DRC9, MIR210HG, KDELR2, ALDH9A1, ARFIP1, ALDH4A1, LFNG, ATP6V1H,
C6orf120, ANGEL1, MT-ND5, COX7C, LOC100289495, RAB18, ALDOA, ACP5, COMT, TCEANC, TMEM161B-DT, ZNF605, RHPN1-AS1, NAA38, GON4L, CRCP, PLAAT4, POLR2K, ZCWPW2, GRAMD2A, MRPS6, NUS1, CFAP221, TP53INP1, CENPS,
CXXC5, ZNF599, YIPF6, CPD, YIF1A, SHARPIN, SMIM14, TMEM192, TBC1D30, GRHL1, TENT5C, CERS2, DDTL, SUMF1, STRA13, CCDC167, PSTPIP2, MTERF2, MORF4L2, PNPO, ASRGL1, CIAO1, LMLN, NLK, BNIPL,
GSTZ1, TMEM147, PRSS27, SLC30A5, ZBTB22, TMPRSS6, CELSR2, SNX24, TMEM232, TIMM8B, CNOT12, BLVRB, C1orf53, MRFAP1L1, AMFR, MT-ND6, SUMO1, PIERCE2, SLC10A5, RAB40B, NDUFC2, TAF11, ZNF461, EFNA3, CASK,
CIPC, ACSS1, RIOX1, KRT10-AS1, NT5C1B-RDH14, NDFIP2, SPTSSA, ADSS2, IKBKE, ZNF137P, TGM1, COIL, PTRH2, PPP1R11, NEBL, ACSL1, DDT, ZNF547, FBXL2, NDUFC1, FAHD1, STX16-NPEPL1, FBXO9, SHOC2, TMEM184A,
SPIDR, CELF3, CCDC71, ZBTB46, ACOT13, POGZ, UBE2N, SSBP2, PPP2R2D, FOXO6, SYNGR2, DIABLO, DECR1, NRAV, NINJ1, CD164, THSD1, DHRS4-AS1, TMEM25, PSMB4, RBM14-RBM4, CCDC40, ZNF354A, PRKCD, FOXP3,
ZNF197, PDCD4-AS1, TMEM45B, SUDS3, ZNF140, SEC62, TNFRSF10C, ZNF271P, TMEM164, CANT1, RAB3IP, IGF1R, SULF2, OXSM, B9D1, WASHC5, PLEKHF2, DNAJC4, SMIM29, NMRK1, TGFBR1, CHRD, C4B_2, SLC33A2, ORC3,
FAM151B, FAHD2CP, ADCY9, ARSG, PBDC1, TRIM4, BUB3, MYCBP, SLC12A5, RMND1, NDUFAB1, MTIF3, MPI, ARL8B, KIF9, C4A, SCRN3, CCDC73, RAMAC, COMMD3, GJA9-MYCBP, GLO1, ALDH8A1, C4B, GYG2,
SLC25A39, SCNM1, MTA3, CAMLG, BFSP2, METTL26, FER1L4, WWP1, MPP2, THOC7, TRPC4AP, SH3BGRL, SDR39U1, ASAH1, SNX22, GPR108, USO1, SLC39A1, NEAT1, LINC00663, NEK4, SUCLA2, GDF9, VAPB, ACOT2,
WDTC1, PGM3, CDC42SE1, BMP8B, RNF7, PDK3, MIR9-3HG, ZNRF2, BCCIP, IFTAP, ZNF702P, THBS3, PPIL2, TFCP2, KIAA0825, FAM120C, DCST2, VAMP5, RNF39, ZNF250, ZNF649, CTBS, P2RX5-TAX1BP3, MGAT4A, TNFAIP8L2-SCNM1,
CACNA2D2, WASHC3, SLC38A6, FAM47E, MESD, POLDIP2, SUMF2, RMDN1, NET1, ZNF587, SRD5A3, SNORA71E, PRPS2, MRPS17, CCDC13, NDUFAF8, LMTK3, LOC100652768, TJP3, DPAGT1, RNF146, GLUD2, CTNNBL1, SLC22A23, ALG6,
MIR3656, BTRC, TSPAN15, RDH14, GGCX, MDH1B, CAMK2N1, PRAF2, TOMM6, GDPD1, MIEF2, H2BC6, C17orf58, SLC7A2, INTS6-AS1, CSTF3, RBM26-AS1, FOXN3-AS1, ALG1L1P, SMNDC1, KDM7A-DT, NPIPB4, MAGIX, RNF103, PEX10,
MRPS7, ATF6B, FBXO3, NPC2, ZBTB42, B3GNT1, NUDT7, SRGAP3, NOX1, EIF2S3, SUPT4H1, NOXRED1, PNCK, CUEDC2, UMAD1, CNIH1, HCN3, RHOV, THNSL1, SEMA4G, FIG4, POP5, GPAA1, ADM2, CABLES2,
ATOSA, CBY1, GPHN, ZNF691, BRK1, BID, AKTIP, DGCR6, COX5B, WBP2, RASSF7, CATSPER2, DPY30, TMEM223, ACAA1, THAP7-AS1, BLCAP, ATP6V1G1, SMG5, PARK7, UQCRB, IQCH, CCDC51, ULK2, ZFAND6,
FGFR4, AIFM1, ICA1, SLA2, CHCHD2, NCOA6, CEBPZOS, C14orf119, TDRD3, NEO1, IKBKE-AS1, C2orf81

Low expression (117):
DCTN1, MLXIP, BCORL1, TSTD2, RNASEH1, MAFG, TSGA13, MIR3653, ERCC6L2, NEU3, SNORD125, ADGRF3, CENPO, GPATCH3, KLHL2, NUP58, GTF3C4, DOLPP1, MON1B, ASXL1, RAPGEF1, ZDHHC18, POM121, LSM12, ADCY3,
CPAP, POLR1A, LIMK1, PRDM10-DT, RIF1, RBM28, CCDC134, MIR4687, SOS1, MIR1306, ANKRD36BP1, LRIG2, RGP1, BMP2K, ZNF496, NUP133, FLT3LG, VPS13A-AS1, URB2, SNORD30, RBM12B-AS1, MSMP, SNORD25, ARAP1-AS2, GTPBP8,
KIF2A, NUP188, UCKL1, TYW5, PIGW, KLHL11, OSBPL7, GPATCH11, ANAPC1, ETV3, DUSP12, ASXL2, DSTNP2, TAF1A, UPF3A, REL, SMIM12, DHX8, SNORD45C, CAD, REXO1, PIGL, GET3, USP24, SFT2D2,
PSMC1, MED21, DNAH2, TUBGCP3, CDK5RAP2, CCDC88A, ING3, PTGES2, MCM8, LOC100287944, POLRMT, NEURL2, CNOT9, CEP152, IGHMBP2, MYL6B, ZNF142, RPL13P5, SNORD38B, RNF145, SNORD62B, ENO1-AS1, ATXN1L, PPTC7, INO80,
ABHD13, TMED6, TGFBRAP1, PLEKHM3, RAD54L, COA7, PODNL1, TUBGCP4, MIR1281, DYNLT2, ZNF689, THOC5, ETV3L, TMEM39B, ASB1, HAUS2, EIF2AK2
